optic nerve structural organization
Homo sapiens, Gene Ontology annotations

The process that contributes to the act of creating the structural organization of the optic nerve. This process pertains to the physical shaping of a rudimentary structure. The sensory optic nerve originates from the bipolar cells of the retina and conducts visual information to the brainstem. The optic nerve exits the back of the eye in the orbit, enters the optic canal, and enters the central nervous system at the optic chiasm (crossing) where the nerve fibers become the optic tract just prior to entering the hindbrain.

Identifier: GO:0021633
Synonyms: optic nerve structural organisation
Parent terms: is a cranial nerve structural organization; part of optic nerve morphogenesis
Aspect: biological process
Evidence codes: ISS sequence or structural similarity

Genes annotated directly (1):
- PAX2 (paired box 2): involved in, ISS
